# MP_ABNORMAL_PARAMETRIAL_FAT_PAD_MORPHOLOGY

Organism: Mus musculus
Source: MSigDB 2026.2.Mm, Mammalian Phenotype Ontology

any structural anomaly of the encapsulated adipose tissue associated with the extension of the subserous coat of the uterus laterally between the layers of the broad ligament

Members (8):
Adrb3, Cdkn1a, Cdkn1b, Esr1, Gpd2, Mstn, Plin1, Tbc1d4

Exact source: MP:0008906
